# GRK3

Organism: Homo sapiens
Source: miEAA, miRTarBase mature

microRNAs (68):
- hsa-miR-526b-3p
- hsa-miR-620
- hsa-miR-1976
- hsa-miR-17-5p
- hsa-miR-193b-5p
- hsa-miR-122-5p
- hsa-miR-6829-5p
- hsa-miR-6832-5p
- hsa-miR-7850-5p
- hsa-miR-1305
- hsa-miR-6747-3p
- hsa-miR-6727-3p
- hsa-miR-519a-3p
- hsa-miR-106b-5p
- hsa-miR-6791-3p
- hsa-miR-6796-3p
- hsa-miR-6794-3p
- hsa-miR-1303
- hsa-miR-483-5p
- hsa-miR-6836-3p
- hsa-miR-520h
- hsa-miR-6890-3p
- hsa-miR-1247-3p
- hsa-miR-6829-3p
- hsa-miR-4683
- hsa-miR-19b-1-5p
- hsa-miR-4639-3p
- hsa-miR-519d-3p
- hsa-miR-6778-3p
- hsa-miR-106a-5p
- hsa-miR-602
- hsa-miR-574-5p
- hsa-miR-520g-3p
- hsa-miR-8485
- hsa-miR-421
- hsa-miR-7159-5p
- hsa-miR-4722-3p
- hsa-miR-3194-3p
- hsa-miR-609
- hsa-miR-19b-2-5p
- hsa-miR-615-3p
- hsa-miR-2276-3p
- hsa-miR-4709-5p
- hsa-miR-185-3p
- hsa-miR-20b-5p
- hsa-miR-8064
- hsa-miR-192-5p
- hsa-miR-505-3p
- hsa-miR-4531
- hsa-miR-519b-3p
- hsa-miR-411-5p
- hsa-miR-4455
- hsa-miR-20a-5p
- hsa-miR-1270
- hsa-miR-4279
- hsa-miR-5001-3p
- hsa-miR-519c-3p
- hsa-miR-2052
- hsa-miR-6728-3p
- hsa-miR-1304-3p
- hsa-miR-93-5p
- hsa-miR-518a-5p
- hsa-miR-1206
- hsa-miR-6747-5p
- hsa-miR-527
- hsa-miR-339-5p
- hsa-miR-19a-5p
- hsa-miR-6867-5p
